Organism: Rattus norvegicus
Source: miEAA, MNDR precursor

microRNAs (24):
rno-mir-25 rno-mir-224 rno-mir-872 rno-mir-140 rno-mir-210 rno-mir-541 rno-mir-199a rno-mir-146b rno-mir-132 rno-let-7e rno-mir-196c rno-let-7d rno-mir-127 rno-mir-92b rno-mir-143 rno-mir-21 rno-mir-1 rno-let-7b rno-mir-369 rno-mir-133a rno-let-7i rno-mir-93 rno-mir-146a rno-mir-223

microRNA set: Multiple sclerosis chronic progressive
